Organism: Homo sapiens
Source: Gene Ontology annotations
Aspect: biological process
Evidence codes: IBA biological aspect of ancestor; IDA direct assay; IEA electronic annotation; IMP mutant phenotype; ISS sequence or structural similarity; TAS traceable author statement

Genes annotated directly (11):
- CTBP1 (C-terminal binding protein 1): involved in, TAS PMID:8440238
- DAB2IP (DAB2 interacting protein): involved in, IMP PMID:20154697
- EPHB2 (EPH receptor B2): involved in, IEA; ISS (part of neuron projection maintenance; part of ephrin receptor signaling pathway) PMID:11585923
- FBP1 (fructose-bisphosphatase 1): involved in, IDA PMID:19881551
- LZTR1 (leucine zipper like post translational regulator 1): involved in, IDA PMID:30442762; IDA PMID:30442766; IBA; IEA
- MAPKAP1 (MAPK associated protein 1): involved in, IMP PMID:17303383
- MFN2 (mitofusin 2): involved in, IDA PMID:15322553
- RASAL3 (RAS protein activator like 3): involved in, IMP PMID:25652366
- STAMBP (STAM binding protein): involved in, IMP PMID:23542699; IBA
- SYNGAP1 (synaptic Ras GTPase activating protein 1): involved in, IEA; ISS
- TGFB2 (transforming growth factor beta 2): involved in, ISS (occurs in atrioventricular canal); IEA

Genes annotated directly: involved in, IEA (8):
- NUP62 (nucleoporin 62)
- PPP2CB (protein phosphatase 2 catalytic subunit beta)
- RASA2 (RAS p21 protein activator 2)
- RASA3 (RAS p21 protein activator 3)
- RASA4 (RAS p21 protein activator 4)
- RASA4B (RAS p21 protein activator 4B)
- RASAL1 (RAS protein activator like 1)
- WNT4 (Wnt family member 4)

Genes annotated directly: involved in, IBA (4):
SPRY3, SPRY4, SPRY1, SPRY2

GO term: negative regulation of Ras protein signal transduction
Any process that stops, prevents, or reduces the frequency, rate or extent of Ras protein signal transduction.
Identifier: GO:0046580
Synonyms: down regulation of Ras protein signal transduction; down-regulation of Ras protein signal transduction; downregulation of Ras protein signal transduction
Parent terms: is a regulation of Ras protein signal transduction; is a negative regulation of small GTPase mediated signal transduction
Regulates: negatively regulates Ras protein signal transduction
